# lysophospholipid transport

Organism: Escherichia coli K-12
Source: Gene Ontology annotations
Aspect: biological process
Evidence codes: IEA electronic annotation

The directed movement of phospholipids into, out of or within a cell, or between cells, by means of some agent such as a transporter or pore. A lysophospholipid is a phospholipid that lacks one of its fatty acyl chains; it is an intermediate formed during digestion of dietary and biliary phospholipids.

Genes annotated directly (1):
- lplT (lysophospholipid transporter): involved in, IEA

Identifier: GO:0051977
Parent terms: is a phospholipid transport; is a carbohydrate derivative transport
Child terms with annotated genes: lysophospholipid translocation (1)
